Organism: Mus musculus
Source: Gene Ontology annotations
Aspect: biological process
Evidence codes: IDA direct assay; IMP mutant phenotype; ISO sequence orthology

Genes annotated directly (4):
- Eif2ak3 (eukaryotic translation initiation factor 2 alpha kinase 3): involved in, IMP PMID:10882126
- Eif2ak4 (eukaryotic translation initiation factor 2 alpha kinase 4): acts upstream of or within, IDA PMID:15937339
- Eif2s1 (eukaryotic translation initiation factor 2, subunit 1 alpha): acts upstream of or within, IDA PMID:15937339
- Ppp1r15a (protein phosphatase 1, regulatory subunit 15A): involved in, IDA (part of response to endoplasmic reticulum stress) PMID:11381086; ISO

Further genes annotated to more specific terms (5):
- Dnajc3 (DnaJ heat shock protein family (Hsp40) member C3)
- Impact (impact, RWD domain protein)
- Nck1 (non-catalytic region of tyrosine kinase adaptor protein 1)
- Nck2 (non-catalytic region of tyrosine kinase adaptor protein 2)
- Pml (promyelocytic leukemia)

GO term: regulation of translational initiation in response to stress
Any process that modulates the frequency, rate or extent of translation initiation, as a result of a stimulus indicating the organism is under stress.
Identifier: GO:0043558
Synonyms: regulation of translation initiation in response to stress
Parent terms: is a regulation of translational initiation; is a regulation of translation in response to stress
Child terms with annotated genes: regulation of translational initiation by eIF2 alpha phosphorylation (2); negative regulation of translation in response to oxidative stress (1); regulation of translation initiation in response to endoplasmic reticulum stress (4); regulation of translational initiation in response to starvation (1); regulation of cytoplasmic translational initiation in response to stress (2)
